# localized osteosarcoma

Organism: Homo sapiens
Source: Harmonizome dataset DISEASES Text-mining Gene-Disease Association Evidence Scores
Set type: disease
Association: gene-disease associations from automated text-mining of biomedical literature
Measurement: association by text-mining

Genes (10):
CYP4V2, FLAD1, GLI2, IGFBP2, GHR, APC, RUNX2, IGFBP3, ABCB1, TTR
